# Chondroctye progenitor cell, Embryo

Organism: Mus musculus
Source: CellMarker 2.0
Tissue: Embryo
Condition: normal

Marker genes (4):
- Atp1a2 (ATPase, Na+/K+ transporting, alpha 2 polypeptide): experiment (PMID 30787437)
- Epha7 (Eph receptor A7): experiment (PMID 30787437)
- Itga11 (integrin alpha 11): experiment (PMID 30787437)
- Lamc3 (laminin gamma 3): experiment (PMID 30787437)

Papers: The single-cell transcriptional landscape of mammalian organogenesis. Nature 2019 (PMID 30787437)
